Organism: Homo sapiens
Source: Harmonizome dataset HMDB Metabolites of Enzymes
Set type: metabolite
Association: protein-metabolite associations by manual literature curation
Measurement: association by literature curation

Genes (34):
- APOA4 (apolipoprotein A4)
- CPT1A (carnitine palmitoyltransferase 1A)
- LIPE (lipase E, hormone sensitive type)
- PNPLA4 (patatin like domain 4, phospholipase and triacylglycerol lipase)
- CES1 (carboxylesterase 1)
- MGLL (monoglyceride lipase)
- PNPLA3 (patatin like domain 3, 1-acylglycerol-3-phosphate O-acyltransferase)
- LIPF (lipase F, gastric type)
- MTTP (microsomal triglyceride transfer protein)
- LPL (lipoprotein lipase)
- CPT2 (carnitine palmitoyltransferase 2)
- DGAT1 (diacylglycerol O-acyltransferase 1)
- CD36 (CD36 molecule (CD36 blood group))
- SLC27A1 (solute carrier family 27 member 1)
- MOGAT3 (monoacylglycerol O-acyltransferase 3)
- APOA5 (apolipoprotein A5)
- LIPA (lipase A, lysosomal acid type)
- CPT1B (carnitine palmitoyltransferase 1B)
- APOB (apolipoprotein B)
- PNLIPRP1 (pancreatic lipase related protein 1)
- PLB1 (phospholipase B1)
- DGAT2 (diacylglycerol O-acyltransferase 2)
- LIPG (lipase G, endothelial type)
- MOGAT1 (monoacylglycerol O-acyltransferase 1)
- PNLIPRP2 (pancreatic lipase related protein 2 (gene/pseudogene))
- LIPC (lipase C, hepatic type)
- APOA1 (apolipoprotein A1)
- CEL (carboxyl ester lipase)
- APOC3 (apolipoprotein C3)
- MOGAT2 (monoacylglycerol O-acyltransferase 2)
- CETP (cholesteryl ester transfer protein)
- APOE (apolipoprotein E)
- PNLIP (pancreatic lipase)
- P4HB (prolyl 4-hydroxylase subunit beta)

Gene list: TG(20:2n6/20:4(5Z,8Z,11Z,14Z)/20:4(5Z,8Z,11Z,14Z))
Link: http://www.hmdb.ca/metabolites/HMDB53513
